Transcription factor: TET3 (tet methylcytosine dioxygenase 3)
Species: Homo sapiens
Database: TFLink, small- and large-scale evidence

Targets (2604):
AAAS, AARSD1, AASS, ABCA7, ABCB10, ABCB9, ABCC3, ABCC5, ABCF1, ABCF3, ABHD10, ABHD18, ABHD8, ABL2, ABLIM1, ACAP2, ACBD4, ACIN1, ACLY, ACO1, ACSL3, ACSL6, ACTR1B, ACVR1, ACYP1,
ADAM12, ADAM17, ADAM9, ADAT2, ADAT3, ADGRF2P, ADGRF3, ADH5, ADHFE1, ADSS1, ADSS2, AFF4, AFMID, AGAP3, AGFG2, AGPAT1, AGPAT4, AGT, AHCTF1, AHCYL2, AICDA, AIMP2, AIP, AIRIM, AKAP1,
AKAP10, AKAP11, AKAP6, AKNA, AKR1B1, AKR1D1, AKT1S1, AKT2, ALAD, ALAS1, ALCAM, ALDH1B1, ALDOA, ALDOC, ALG1L1P, ALG6, ALKBH4, ALKBH5, ALKBH6, ALPK1, AMIGO3, AMN1, AMPD2, AMPH, ANAPC15,
ANAPC5, ANK2, ANK3, ANKAR, ANKFN1, ANKLE2, ANKMY2, ANKRA2, ANKRD1, ANKRD10, ANKRD11, ANKRD27, ANKRD46, ANKRD50, ANKRD53, ANKRD54, ANKS3, ANKS6, ANO6, ANXA2, ANXA6, AOPEP, AOX1, AP1S1, AP1S2,
AP2A1, AP3D1, AP4B1, AP4M1, AP5Z1, APAF1, APEH, APEX2, APOBEC3B, APTX, ARAF, ARF1, ARF3, ARF6, ARFGAP1, ARGLU1, ARHGAP19, ARHGAP24, ARHGAP25, ARHGAP26, ARHGAP27, ARHGAP4, ARHGEF10L, ARHGEF37, ARHGEF4,
ARID1A, ARL13B, ARL16, ARL2BP, ARL3, ARL6IP4, ARMC10, ARMC7, ARMC8, ARNT, ARPC5, ARPC5L, ASB3, ASB6, ASB8, ASL, ASMTL, ASPH, ASPSCR1, ASS1, ATAD2, ATAD2B, ATF2, ATF3, ATF5,
ATF6B, ATF7, ATF7-NPFF, ATF7IP, ATG16L1, ATG2A, ATG5, ATG7, ATIC, ATN1, ATOSA, ATOSB, ATP1B3, ATP2B1, ATP2B4, ATP2C1, ATP5F1A, ATP5F1B, ATP5F1D, ATP5MC1, ATP5MK, ATP5PF, ATP5PO, ATP6V0D1, ATP6V1C1,
ATP6V1F, ATP6V1G1, ATP8A1, ATPAF2, ATXN7L3B, AUP1, AURKB, AVPI1, AXL, B3GAT3, B4GALNT3, B4GALT4, BAALC, BACH2, BAG1, BAHCC1, BAP18, BARHL1, BAX, BBIP1, BBS10, BCAP29, BCKDHA, BCKDK, BCL2L12,
BCL7B, BCLAF1, BDH1, BDKRB2, BECN1, BEGAIN, BEND6, BEST3, BFSP1, BICDL1, BIN1, BIVM, BKGD, BLCAP, BLZF1, BOP1, BORA, BORCS5, BPGM, BRCA1, BRD2, BRD3, BRD8, BRI3, BRSK1,
BRSK2, BSG, BTG1, BTN2A1, BTN3A2, BTRC, BUB3, BUD31, BZW2, C11orf65, C11orf91, C12orf60, C13orf46, C14orf119, C16orf86, C17orf75, C19orf25, C19orf38, C1D, C1GALT1, C1orf35, C1orf50, C1orf74, C1QBP, C1QTNF6,
C1S, C20orf141, C21orf58, C22orf46P, C2CD3, C2orf42, C2orf69, C2orf92, C3orf36, C3orf52, C7orf25, C7orf57, C8orf82, C9orf78, CA10, CAB39L, CACNA1A, CACTIN, CACUL1, CAGE1, CALM1, CALM2, CALM3, CALR, CAMP,
CAMTA1, CAND1, CANT1, CANX, CAPN2, CAPRIN2, CARD14, CARD19, CARD8, CARINH, CASP4, CASP9, CAST, CASTOR1, CASTOR3P, CATSPERE, CATSPERG, CAV1, CAVIN2, CAVIN3, CBLB, CBX3, CC2D1B, CCAR1, CCDC107,
CCDC126, CCDC127, CCDC138, CCDC146, CCDC159, CCDC163, CCDC167, CCDC175, CCDC18, CCDC186, CCDC196, CCDC32, CCDC47, CCDC71L, CCDC77, CCDC87, CCDC9, CCHCR1, CCM2, CCNB1, CCNE2, CCNG1, CCNG2, CCNI, CCNK,
CCNL2, CCS, CCT2, CCT3, CCT6A, CCT6B, CCT8, CD274, CD2BP2, CD46, CD55, CD68, CD84, CDADC1, CDC23, CDC25C, CDC26, CDC27, CDC37, CDC42BPA, CDC5L, CDC6, CDCA2, CDCA3, CDCA8,
CDCP2, CDH13, CDK1, CDK12, CDK13, CDK16, CDK19, CDK20, CDK5RAP2, CDK5RAP3, CDK7, CDKL3, CDKN2D, CDPF1, CDR2, CDRT4, CDV3, CDYL, CELSR1, CEMP1, CENATAC, CENPA, CENPC, CENPF, CENPX,
CEP112, CEP120, CEP128, CEP152, CEP170, CEP250, CEP290, CEP350, CEP41, CEP68, CEP78, CEP83, CERCAM, CERS5, CFAP144, CFAP206, CFAP20DC, CFAP36, CFAP418, CFAP99, CFDP1, CGB7, CHAC2, CHAMP1, CHCHD2,
CHCT1, CHFR, CHLSN, CHMP3, CHMP5, CHRAC1, CHRNA1, CHRNB1, CHTOP, CHURC1, CHURC1-FNTB, CIAO1, CIC, CIITA, CIMIP6, CIRBP, CISH, CITED4, CKAP2L, CKS1B, CLCC1, CLCF1, CLHC1, CLIC1, CLIC4,
CLIP4, CLK2, CLK4, CLMP, CLN5, CLN8, CLP1, CLPP, CLTA, CLTC, CLVS1, CMTR2, CNDP2, CNGA4, CNIH4, CNKSR3, CNNM2, CNNM4, CNOT1, CNOT12, CNOT3, CNOT8, CNTN2, CNTRL, CNTROB,
COG2, COL1A1, COL4A2, COMTD1, COP1, COPB2, COPS3, COPZ1, COQ10B, COQ8A, CORO1A, CORO6, COTL1, COX11, COX14, COX17, COX5B, COX6A1, COXFA4, CPEB4, CPNE2, CPNE4, CPQ, CPSF4, CREB3,
CREB3L2, CREB5, CREBL2, CREM, CRIPT, CRK, CROT, CRY2, CRYBG1, CRYBG2, CRYGN, CRYGS, CRYZL1, CSAD, CSE1L, CSNK1A1, CSNK1E, CSNK1G3, CSRP1, CSTA, CSTF1, CTDSP2, CTDSPL2, CTHRC1, CTNNBIP1,
CTNS, CTSL, CTSV, CUEDC1, CUL4A, CUL7, CUTA, CYB5D1, CYBRD1, CYGB, CYLD, CYRIB, CYTH1, DAAM1, DACT3, DAD1, DALRD3, DAPK3, DARS1, DAXX, DBP, DCAF10, DCAF11, DCAF13, DCAF15,
DCAF16, DCAF17, DCAF4, DCAF6, DCAF8, DCBLD2, DCK, DCLRE1B, DCN, DCP2, DCPH1, DCTN2, DCTN4, DCUN1D2, DCUN1D4, DCUN1D5, DCXR, DDA1, DDHD2, DDIT4, DDR1, DDX10, DDX11, DDX39B, DDX42,
DDX50, DDX52, DDX56, DDX59, DEAF1, DECR1, DEDD2, DEFB1, DEMA1, DENND10, DENND3, DEPDC1B, DEPTOR, DERL1, DESI2, DGAT1, DGKA, DGUOK, DHDH, DHFR2, DHODH, DHPS, DHRS4L2, DHRS9, DHTKD1,
DHX16, DHX37, DHX38, DIABLO, DIMT1, DIP2A, DIS3, DIXDC1, DKKL1, DLEU1, DLG5, DLL1, DLX1, DLX3, DLX4, DMAC2L, DMKN, DMTF1, DNAAF3, DNAAF8, DNAH11, DNAJA1, DNAJB1, DNAJB5, DNAJB9,
DNAJC10, DNAJC13, DNAJC16, DNAJC17, DNAJC19, DNAJC2, DNAJC27, DNAJC4, DNAJC5, DNAL4, DNM2, DOCK4, DOLK, DOLPP1, DORIP1, DPP9, DPY19L1, DRC10, DRC7, DSE, DSN1, DST, DSTN, DTD2, DTL,
DTWD2, DTYMK, DUS3L, DUSP1, DUSP10, DUSP14, DUSP23, DUSP7, DYNC1I2, DYNLT1, DYRK1A, DYRK3, DZIP1, DZIP1L, E2F1, E2F7, E2F8, EAPP, EARS2, EBF1, EBPL, ECI1, ECSIT, ECT2, EDF1,
EDRF1, EEF1G, EEPD1, EFCAB10, EFCAB12, EFCAB13, EFCAB14, EFHC1, EFNA3, EFNA4, EGLN2, EGR2, EIF1, EIF2A, EIF2AK1, EIF2AK3, EIF3E, EIF3H, EIF3K, EIF4A1, EIF4A3, EIF4G1, EIF5, EIF5A2, ELAC2,
ELF1, ELL2, ELOF1, ELOVL5, EMC6, EMC9, EMG1, EML6, EMP1, EMP3, EN2, ENAH, ENDOG, ENKD1, ENPP2, ENTPD6, ENTPD7, EPB41L4A, EPB41L5, EPDR1, EPHA2, EPHB3, EPOR, EPRS1, EPS8,
EPS8L1, ERCC2, ERCC4, ERI2, ERICH1, ERP44, ERV3-1, ESS2, ESYT1, ESYT2, ETAA1, ETF1, ETFA, ETV1, EVI2A, EVI5L, EXOC4, EXOC6, EXOC6B, EXOSC2, EXOSC4, EXOSC5, EXTL2, EYA3, F11R,
F2RL1, FA2H, FAM110A, FAM110B, FAM111B, FAM117A, FAM117B, FAM120B, FAM151B, FAM161A, FAM162A, FAM174A, FAM174C, FAM185A, FAM222A, FAM228B, FAM234A, FAM24B, FAM43A, FAM53C, FAM76A, FAM81A, FANCE, FARSB, FASTK,
FASTKD4, FBF1, FBXL13, FBXL17, FBXL19, FBXL6, FBXL9P, FBXO16, FBXO27, FBXO31, FBXO38, FBXO39, FBXO5, FBXO9, FBXW7, FCHO2, FCRL4, FDFT1, FDPS, FEM1A, FER, FERMT2, FGD4, FGD6, FGF1,
FGF14, FGL1, FH, FHIP1B, FICD, FIS1, FKBP4, FLVCR1, FMC1, FMNL2, FNBP4, FNDC3A, FNIP1, FOSL2, FOXC1, FOXJ1, FRMD3, FRMD8, FRY, FTL, FTO, FTSJ3, FUZ, FXN, FXR2,
FYTTD1, FZD5, FZD9, G3BP1, GABBR2, GABPA, GAK, GALNS, GALNT10, GALT, GAPDH, GARNL3, GAS1, GAS2L3, GATAD2A, GATAD2B, GATB, GBA1, GCC2, GCDH, GCFC2, GCN1, GCSH, GDAP2, GDF5,
GDF9, GDI2, GFAP, GFPT1, GFUS, GGCX, GID4, GIGYF2, GIN1, GINS2, GINS4, GK5, GLCCI1, GLE1, GLIPR1L1, GLIS3, GLMP, GLO1, GLP2R, GLRX5, GMCL1, GMNC, GMPS, GNAI2, GNB1L,
GNB2, GNPTAB, GOLGA1, GOLGA5, GOLGB1, GOLIM4, GOLT1B, GON4L, GOPC, GPAA1, GPALPP1, GPAT3, GPATCH11, GPBP1L1, GPC2, GPR156, GPR180, GPR19, GPRC5A, GPX4, GRAMD1B, GRAMD2B, GRHL2, GRN, GRWD1,
GSAP, GSDMC, GSE1, GSK3B, GSTK1, GSTO2, GSTZ1, GTF2A1, GTF2E1, GTF2H5, GTF3C1, GTF3C2, GTF3C6, GTPBP2, GUK1, GYS1, H2AC11, H2AC12, H2AC21, H2AC25, H2AC4, H2AC7, H2AZ2, H2BC11, H2BC12,
H2BC15, H2BC26, H2BC4, H3-3A, H3C1, HABP4, HACD1, HACD2, HACL2, HARS1, HARS2, HAT1, HAUS1, HAUS8, HBP1, HCFC1, HCN3, HDAC6, HDGF, HEATR5A, HEATR5B, HECTD4, HEMK1, HERPUD1, HES1,
HEXIM1, HGH1, HGS, HIBADH, HIF1A, HIF1AN, HIGD2A, HINT2, HJURP, HK1, HLA-DQA1, HMBOX1, HMCN1, HMG20B, HMGA1, HMGB1, HMGB2, HMGCR, HMGCS1, HMGXB3, HMOX2, HNRNPA2B1, HNRNPA3, HNRNPC, HNRNPH1,
HNRNPK, HNRNPL, HNRNPR, HOMEZ, HOXA13, HOXA5, HOXB6, HOXC13, HP, HPS3, HPS6, HS3ST3B1, HSD17B4, HSD17B8, HSDL2, HSF1, HSP90AA1, HSP90AB1, HSP90B1, HSPA1A, HSPA1B, HSPA1L, HSPA4, HSPA5, HSPA9,
HSPB1, HSPB6, HSPB8, HSPBAP1, HSPD1, HSPE1, HSPE1-MOB4, HSPH1, HTRA2, HYAL3, HYCC1, HYPK, IAH1, IARS1, IBTK, IFI16, IFRD1, IFT122, IFT172, IFT25, IFT57, IGF1R, IGF2BP3, IGFLR1, IKBIP,
IL11, IL17RC, IL1B, IL1R1, IL20RB, IL6ST, ILF2, ILF3, ILK, IMMT, IMP3, IMPA1, ING5, INHBA, INPP5A, INSIG2, INTS2, INTS3, INTS6, INTS7, INTS8, INTS9, INTU, INVS, IPO11,
IPO4, IPO5, IPO8, IQCN, IREB2, IRF1, IRF3, IRF9, IRGQ, ISCA1, ITGA3, ITGA4, ITGB3BP, ITGB5, ITSN1, IVD, JAZF1, JPT1, JSRP1, JUND, KALRN, KANSL1, KAT7, KATNA1, KATNAL1,
KATNB1, KATNIP, KBTBD2, KBTBD6, KCNAB2, KCNG1, KCNK5, KCNMB2, KCNT1, KCTD16, KCTD9, KDM2A, KDM3A, KDM4A, KDM4B, KDM4C, KDM6B, KGD4, KHDC4, KIAA0040, KIAA0513, KIAA1586, KIAA2012, KIF13A, KIF14,
KIF16B, KIF18A, KIF20A, KIF21A, KIF3A, KIFAP3, KIFC1, KIFC2, KITLG, KLF10, KLF13, KLHDC3, KLHL24, KLHL28, KLHL3, KLHL7, KLRK1, KMT5A, KNL1, KNTC1, KPNA3, KPNA4, KPNA7, KPNB1, KRR1,
KRT16, KRT7, KRT8, KRT80, KTI12, KYAT3, LAMB1, LAMB3, LAMTOR4, LAPTM4A, LAX1, LBR, LCA5, LCMT1, LCP1, LEMD3, LENG1, LENG8, LGALS1, LGALSL, LGMN, LIAT1, LIMA1, LIMK1, LIPA,
LIPE, LIX1L, LLGL2, LMAN2L, LMBR1L, LMBRD1, LMBRD2, LMCD1, LMNA, LMNB1, LNP1, LNX2, LPCAT3, LPGAT1, LRATD2, LRCH3, LRCOL1, LRIG3, LRP1, LRRC14, LRRC23, LRRC27, LRRC42, LRRC45, LRRC63,
LRRC71, LRRC74B, LRTOMT, LRWD1, LSM14B, LSM2, LTAP1, LTBP1, LTV1, LUC7L2, LXN, LYNX1, LYRM7, LYSMD3, LYST, LZTS2, MACIR, MACROD2, MAD1L1, MAEA, MAF1, MAFA, MAFG, MAFK, MAK,
MALSU1, MAML1, MAML2, MAN1B1, MAN2B1, MAP1A, MAP1LC3A, MAP2K3, MAP2K4, MAP2K7, MAP3K11, MAP3K12, MAP3K14, MAP3K3, MAP4K1, MAP4K3, MAPK11, MAPK14, MAPK3, MAPKAPK3, MARCHF2, MARK3, MATCAP2, MAU2, MAZ,
MBD1, MBD2, MBD4, MBNL2, MBOAT7, MBTD1, MCC, MCCC1, MCF2L2, MCFD2, MCM2, MCM5, MCM7, MCRIP2, MCTP1, MCU, ME2, MEA1, MED12L, MED16, MED25, MED29, MED30, MED4, MEF2C,
MEFV, MEGF9, MEIS1, MEPCE, MERTK, MEST, METTL13, METTL15, METTL16, METTL2B, METTL8, METTL9, MFSD1, MFSD11, MFSD12, MFSD6, MFSD8, MGAT1, MGAT5B, MGP, MGST1, MICU2, MIDEAS, MIEF2, MIF,
MIGA2, MIX23, MKNK1, MKRN1, MLEC, MLF1, MLF2, MLKL, MMACHC, MME, MMP2, MMS19, MNT, MOB1A, MON2, MORC3, MORN1, MPC2, MPHOSPH9, MPLKIP, MPND, MPV17L2, MR1, MRC2, MRGBP,
MRNIP, MROH1, MRPL17, MRPL18, MRPL24, MRPL28, MRPL32, MRPL33, MRPL45, MRPL47, MRPL52, MRPS12, MRPS14, MRPS18B, MRPS22, MRPS27, MRPS28, MRPS31, MRPS35, MRPS9, MSANTD3, MSH5, MSI2, MSRA, MSRB1,
MSTO1, MSX1, MT-CO1, MT-CYB, MT-ND4, MT-ND4L, MT1X, MT2A, MTERF1, MTFR1, MTFR2, MTG1, MTG2, MTHFD1, MTHFD2, MTHFD2L, MTMR11, MTNAP1, MTOR, MTR, MTRF1L, MTRFR, MTURN, MUC1, MVB12A,
MVD, MXRA7, MYL11, MYL6, MYNN, MYO10, MYO1C, MYO1E, MYO9B, MYOF, MYORG, MZT1, N4BP1, N4BP2L2, NAA15, NAA16, NAA38, NAA80, NABP2, NADK2, NAMPT, NAP1L1, NARF, NASP, NAT10,
NAT14, NAXD, NBEAL1, NBPF1, NBR1, NCAPD3, NCAPG, NCAPG2, NCBP1, NCBP2, NCBP2AS2, NCEH1, NCK1, NCKAP5L, NCOA2, NCOA3, NCOA4, NCOA7, NDC1, NDFIP2, NDRG2, NDRG3, NDST2, NDUFA5, NDUFAF3,
NDUFAF6, NDUFAF8, NDUFB5, NDUFB6, NDUFB9, NDUFC1, NDUFS2, NDUFV1, NECAB3, NECAP1, NECTIN3, NEDD9, NEIL2, NEK4, NEK5, NEK6, NEMF, NEMP1, NEURL4, NF2, NFE2L3, NFX1, NFYA, NHP2, NIBAN2,
NIBAN3, NIPAL2, NIT2, NKAIN4, NKIRAS1, NME1, NME2, NME7, NME9, NMRAL1, NMT1, NOL4L, NOL6, NOP16, NOP56, NOX5, NPHP4, NPLOC4, NPM1, NPM3, NQO2, NR1H2, NR2F1, NRBF2, NRBP1,
NRDC, NRL, NSMAF, NSMF, NSUN3, NT5M, NTAQ1, NUAK2, NUB1, NUBP2, NUBPL, NUCB1, NUCKS1, NUDCD3, NUDT16, NUDT16L1, NUFIP1, NUMA1, NUMB, NUMBL, NUP107, NUP188, NUP214, NUP50, NUP88,
NUS1, NUTF2, NVL, NWD1, NXF1, NXN, OARD1, OAZ1, OCIAD1, ODAD1, ODAD4, ODF2, ODF2L, ODR4, OPA3, OPLAH, ORAI1, ORAI3, ORC6, OS9, OSBP2, OSBPL3, OSBPL8, OSCP1, OSGIN2,
OSR2, OTOF, OTUD3, OVCA2, OXA1L, OXR1, P2RY12, P3H1, P4HA2, P4HB, PA2G4, PABPN1, PACC1, PACSIN2, PAF1, PAFAH1B1, PAIP2, PAIP2B, PAK2, PALS1, PAM, PAM16, PAMR1, PANK2, PAPLN,
PARD6B, PARL, PARP10, PARP11, PARP14, PARP2, PBX1, PBXIP1, PCCB, PCDHGC3, PCGF1, PCID2, PCNA, PCNP, PCNT, PCNX3, PDAP1, PDCD10, PDCD11, PDCD2, PDCD6, PDCD6IP, PDE11A, PDE7A, PDIA4,
PDK1, PDK2, PDK4, PDLIM7, PDP1, PDP2, PDSS2, PDXDC1, PDXK, PDZK1IP1, PEAK3, PEBP1, PER1, PEX11G, PEX2, PEX3, PFDN6, PFKFB2, PGBD2, PGP, PGRMC2, PHB2, PHC3, PHF12, PHF14,
PHF20L1, PHF3, PHKA1, PHKG2, PHLDA1, PHLPP1, PHPT1, PHTF2, PI4K2A, PIBF1, PIGB, PIGF, PIGH, PIGT, PIGU, PIH1D1, PIK3C3, PIK3R2, PIK3R4, PINX1, PIP4K2B, PIP4K2C, PIP4P1, PIP5K1C, PIP5KL1,
PIPOX, PITPNA, PITPNM1, PJA2, PKNOX1, PLA2G6, PLAUR, PLCB2, PLEC, PLEKHF2, PLEKHG2, PLEKHO2, PLGRKT, PLK4, PLOD2, PLOD3, PLRG1, PLSCR1, PLXNA4, PMF1, PMS2, PMVK, PNKD, PNKP, PNN,
PNPLA8, PNPO, PNPT1, PNRC1, POC1B, POC1B-GALNT4, POGLUT1, POGLUT2, POLD1, POLD2, POLE, POLG, POLR1D, POLR1E, POLR1F, POLR2B, POLR2E, POLR2H, POLR2M, POLR3K, POM121, POM121C, POMT2, PON2, POP5,
POP7, POT1, PPA1, PPARGC1A, PPIP5K2, PPM1B, PPM1K, PPM1L, PPME1, PPP1R10, PPP1R12A, PPP1R14B, PPP1R15A, PPP1R35, PPP1R42, PPP2CA, PPP2R1A, PPP2R2D, PPP2R3B, PPP2R3C, PPP2R5A, PPP2R5B, PPP2R5C, PPP4R3A, PRCC,
PRDM1, PRDX1, PRDX5, PRELID2, PRELID3B, PRKAB1, PRKACA, PRKCE, PRKCZ, PRKRIP1, PRMT1, PRMT9, PROCA1, PROCR, PRORP, PROSER3, PRPF4, PRPF8, PRPSAP2, PRR11, PRR14, PRR15, PRRC2A, PRRT2, PRUNE2,
PRXL2B, PSAP, PSAT1, PSEN1, PSENEN, PSMA2, PSMA3, PSMA6, PSMB10, PSMB3, PSMB4, PSMB7, PSMB8, PSMB9, PSMC3, PSMC3IP, PSMC5, PSMD5, PSMD8, PSME3, PSME3IP1, PSPC1, PSPH, PTAR1, PTCD1,
PTK6, PTOV1, PTPA, PTPN14, PTPN6, PTTG1, PXMP2, PXMP4, PYCR3, PYGO2, PYM1, QPCTL, R3HDM1, R3HDM2, RAB11FIP4, RAB14, RAB1A, RAB1B, RAB26, RAB29, RAB40B, RAB5C, RAB5IF, RAB7A, RAB8A,
RABAC1, RABEP2, RABEPK, RABGAP1L, RABGEF1, RABIF, RABL3, RAC1, RAC3, RAD18, RAD21, RAD51B, RAD52, RAD54B, RAET1L, RAI14, RALB, RALGDS, RALGPS1, RANBP10, RANBP3, RAP2B, RAPGEF6, RARA, RASA1,
RASA2, RASGEF1C, RASL11A, RASL11B, RASSF4, RBBP9, RBM12B, RBM22, RBM25, RBM27, RBM28, RBM39, RBM4, RBM8A, RBMS1, RBMXL1, RC3H1, RC3H2, RCAN1, RCBTB2, RCC1, RCC1L, RDH10, RDH13, RDH14,
RDM1, RECQL, RELL1, RER1, RERE, RESF1, RETREG3, REXO5, RFC2, RFC3, RFESD, RFWD3, RFX2, RGL1, RGL2, RGS9BP, RHEBL1, RHOA, RHOB, RHOBTB3, RHOF, RHPN1, RIGI, RIMOC1, RIN3,
RIPOR2, RMDN3, RMND1, RMND5B, RNASEH1, RNASEH2B, RNF123, RNF13, RNF130, RNF139, RNF168, RNF181, RNF19A, RNF19B, RNF216, RNF34, RNF38, RNF41, RNF44, RNF7, ROCK2, RPA3, RPAIN, RPGRIP1L, RPIA,
RPL13A, RPL15, RPL18A, RPL23, RPL27A, RPL28, RPL3, RPL35, RPL7, RPLP0, RPP30, RPS11, RPS19, RPS2, RPS27A, RPS27L, RPS5, RPS6, RPS6KB1, RPUSD3, RRAGA, RRAS, RRM2, RRM2B, RSBN1L,
RSL1D1, RSPH1, RSPRY1, RSRC1, RSRC2, RTF2, RTKN, RTL10, RTN4, RUBCN, RUFY1, RUMY1, RUMY2, RUNX1, RUSC1, RUVBL1, RWDD1, S100A1, S100A11, S100A12, S100A13, S100A3, S100A4, S100A9, SAA2,
SAA2-SAA4, SACK1G, SAE1, SAMD11, SAMD4A, SAMD9, SAMHD1, SAP130, SAP18, SAP30L, SARS2, SAXO1, SAXO5, SAXO6, SAYSD1, SBDS, SCAF11, SCAMP2, SCAMP4, SCAPER, SCG5, SCMH1, SCN8A, SCNN1A, SCOC,
SCYL2, SDAD1, SDC2, SDCBP, SDCBP2, SDCCAG8, SDHA, SDHAF1, SDR39U1, SDSL, SEC14L1, SEC23B, SEC24C, SEC31A, SEC61G, SECISBP2, SEL1L2, SELENOI, SELENOS, SEM1, SEMA3A, SEMA5B, SENP1, SENP2, SEPTIN7,
SEPTIN9, SERAC1, SERF2, SERINC3, SERINC4, SERP1, SERPINE1, SERPINI1, SERTAD1, SERTAD2, SERTAD3, SESN3, SETD3, SETD5, SETD6, SETD9, SETDB1, SETDB2, SETX, SF3B2, SF3B6, SFR1, SFXN2, SGK1, SGK3,
SGO1, SGO2, SGTA, SH2B1, SH2B2, SH2B3, SH2D3A, SH2D3C, SH3RF2, SHARPIN, SHB, SHC1, SHISA4, SHISA5, SHKBP1, SHMT1, SHOC2, SHPK, SHTN1, SIAE, SIGLEC1, SIGMAR1, SIN3A, SIPA1L3, SIRT4,
SIX2, SKA2, SKAP2, SKIC8, SKP2, SLBP, SLC11A2, SLC12A8, SLC12A9, SLC16A13, SLC17A3, SLC1A5, SLC22A1, SLC22A4, SLC25A13, SLC25A19, SLC25A24, SLC25A25, SLC25A30, SLC25A32, SLC25A33, SLC25A35, SLC25A36, SLC25A39, SLC25A42,
SLC25A44, SLC25A51, SLC26A11, SLC26A6, SLC26A8, SLC27A1, SLC2A14, SLC2A4RG, SLC2A6, SLC2A8, SLC30A10, SLC33A1, SLC35C1, SLC35D4, SLC35E1, SLC35F2, SLC38A2, SLC38A9, SLC39A11, SLC39A4, SLC44A1, SLC45A4, SLC49A4, SLC4A2, SLC4A7,
SLC50A1, SLC52A2, SLC60A2, SLC71A2, SLC71A3P, SLC7A1, SLC7A6, SLC7A7, SLC9D1, SLF1, SLPI, SLTM, SLU7, SMAD3, SMAP1, SMARCA2, SMARCC1, SMC4, SMIM10L2A, SMIM10L2B, SMIM36, SMNDC1, SMTN, SMU1, SMURF1,
SNAPC1, SND1, SNRNP25, SNRNP48, SNRNP70, SNRPB, SNRPD2, SNRPE, SNRPF, SNU13, SNX11, SNX3, SNX33, SNX4, SNX8, SOAT1, SOCS5, SOCS7, SOD1, SON, SOS1, SOS2, SOX6, SOX7, SP2,
SP4, SP5, SPA17, SPAAR, SPAG1, SPAG4, SPAST, SPATA4, SPEN, SPG7, SPHK2, SPIDR, SPIN1, SPOUT1, SPRED2, SPRYD7, SPSB3, SPTA1, SPTLC2, SQSTM1, SRA1, SRC, SREK1, SRF, SRGAP2,
SRGAP2C, SRI, SRP19, SRP68, SRP9, SRPRB, SRRM2, SRRM5, SRSF2, SRSF3, SRSF5, SSBP2, SSC5D, SSR1, ST3GAL1, STAG1, STAG3, STAMBP, STAP2, STARD3NL, STARD4, STAT2, STAT3, STAU1, STIL,
STING1, STIP1, STK11, STK3, STK32C, STK38L, STOML1, STRADA, STX3, STXBP1, STXBP4, STYX, SUCLA2, SUCLG1, SUCO, SUGCT, SUGP1, SUGT1, SUMF2, SUN1, SUN2, SUOX, SUPT16H, SUSD1, SWT1,
SYBU, SYCE2, SYNE2, SYS1, SYS1-DBNDD2, SYVN1, TACC3, TACR1, TADA1, TAF10, TAF1D, TAF6L, TAOK2, TARBP2, TASP1, TATDN1, TAX1BP1, TAX1BP3, TBC1D10B, TBC1D17, TBC1D23, TBC1D31, TBC1D4, TBL1XR1, TBL2,
TBX18, TBX3, TCAF1, TCERG1, TCF19, TCF3, TCOF1, TCP1, TCTA, TDRD3, TDRKH, TECPR1, TECR, TEDC1, TEDC2, TEF, TENT5B, TENT5C, TEPSIN, TERF1, TEX264, TFB1M, TFCP2, TFDP2, TFRC,
TGDS, TGFBR1, TGM2, THAP5, THAP9, THEM4, THEM6, THOP1, TIA1, TIAL1, TICAM2, TIMM10, TIMM17A, TIMM44, TIMMDC1, TIPARP, TK1, TK2, TLE1, TLE4, TLE5, TLK2, TLL2, TLR5, TLX3,
TM2D2, TMC1, TMED1, TMED4, TMED5, TMED7, TMEM100, TMEM102, TMEM127, TMEM141, TMEM143, TMEM160, TMEM161A, TMEM175, TMEM183A, TMEM184A, TMEM187, TMEM196, TMEM208, TMEM209, TMEM214, TMEM218, TMEM248, TMEM254, TMEM39A,
TMEM45A, TMEM52, TMEM60, TMEM63C, TMEM67, TMEM69, TMEM80, TMEM91, TMTC1, TMTC2, TMTC3, TMX1, TMX4, TNC, TNFAIP8, TNFSF13B, TNIP1, TNK2, TNPO1, TNPO2, TNS3, TOGARAM1, TOMM20, TOMM5, TOMM7,
TOP2A, TOP6BL, TOR1B, TOR2A, TOR4A, TP53BP1, TP53RK, TPCN1, TPCN2, TPD52L2, TPM4, TPP2, TPR, TPRA1, TPRN, TPST1, TPT1, TPX2, TRABD2A, TRAF2, TRAF7, TRAFD1, TRAK1, TRAPPC1, TRAPPC2,
TRAPPC2B, TRAPPC2L, TRAPPC9, TRAV13-2, TRAV22, TRGV9, TRIB1, TRIM24, TRIM28, TRIM37, TRIM38, TRIM59, TRIM69, TRIM9, TRIP6, TRIQK, TRIT1, TRMT112, TRMT1L, TROAP, TSACC, TSEN34, TSNAX, TSNAX-DISC1, TSNAXIP1,
TSPAN1, TSPAN13, TSPAN17, TSPYL1, TSPYL4, TSTD2, TTC14, TTC23, TTC27, TTC39A, TTC39B, TTC7A, TTC8, TTF2, TTI2, TTLL12, TTLL4, TUBA4A, TUBA4B, TUBB, TUBB4B, TUBD1, TUBG1, TUBG2, TUFM,
TULP3, TUSC1, TXLNG, TXNDC11, TXNDC15, TXNL4B, TXNRD1, TYRP1, TYW1, TYW1B, U2AF1L4, UBA52, UBAC2, UBALD2, UBAP2L, UBE2B, UBE2C, UBE2D3, UBE2E3, UBE2I, UBE2M, UBE2T, UBFD1, UBP1, UBR5,
UBTD1, UBTF, UBXN11, UBXN2A, UCK1, UGGT1, ULBP1, ULBP2, UMAD1, UPF1, UQCC5, UQCRB, UQCRQ, USF3, USP12, USP20, USP24, USP32, USP39, USP42, USPL1, UTP11, UTP15, UTP18, UTP23,
VAMP8, VAPA, VAPB, VBP1, VCAM1, VCF1, VCPKMT, VDAC3, VEZF1, VEZT, VKORC1, VMP1, VPS13A, VPS26B, VPS35, VRK2, VRK3, VSIG10, VSIG10L, VWA3B, VWA5B2, VWA8, VWDE, VXN, WAPL,
WASF2, WBP11, WBP1L, WBP2, WDFY2, WDPCP, WDR25, WDR3, WDR41, WDR43, WDR46, WDR47, WDR74, WDR81, WDR83, WDR89, WEE1, WHAMM, WRNIP1, WSB1, WWTR1, XBP1, XPC, XPNPEP1, XPO1,
XPO6, XPR1, XRCC1, XRN1, XXYLT1, YAF2, YDJC, YIPF5, YJU2B, YKT6, YLPM1, YOD1, YTHDF3, YWHAB, YWHAQ, YWHAZ, ZBED3, ZBED4, ZBED8, ZBTB10, ZBTB20, ZBTB38, ZBTB41, ZBTB5, ZBTB6,
ZBTB8B, ZBTB9, ZC2HC1C, ZC3H10, ZC3H14, ZC3H15, ZC3H3, ZC3H7A, ZC3HAV1, ZCCHC24, ZCCHC7, ZCCHC8, ZCWPW1, ZDHHC12, ZDHHC17, ZFAND2A, ZFAND4, ZFAND5, ZFAT, ZFP41, ZFP90, ZFTRAF1, ZFYVE16, ZFYVE26, ZFYVE28,
ZHX1, ZHX1-C8orf76, ZMYM5, ZMYND11, ZMYND19, ZMYND8, ZNF101, ZNF107, ZNF117, ZNF12, ZNF138, ZNF140, ZNF146, ZNF16, ZNF184, ZNF19, ZNF207, ZNF224, ZNF229, ZNF239, ZNF250, ZNF251, ZNF263, ZNF273, ZNF277,
ZNF284, ZNF286A, ZNF292, ZNF3, ZNF302, ZNF324, ZNF324B, ZNF329, ZNF335, ZNF34, ZNF354B, ZNF367, ZNF394, ZNF397, ZNF398, ZNF417, ZNF425, ZNF428, ZNF432, ZNF44, ZNF444, ZNF451, ZNF473, ZNF48, ZNF484,
ZNF488, ZNF519, ZNF526, ZNF527, ZNF530, ZNF540, ZNF547, ZNF555, ZNF561, ZNF565, ZNF571, ZNF574, ZNF576, ZNF584, ZNF586, ZNF587B, ZNF608, ZNF627, ZNF628, ZNF638, ZNF670, ZNF670-ZNF695, ZNF672, ZNF687, ZNF7,
ZNF706, ZNF707, ZNF714, ZNF740, ZNF768, ZNF77, ZNF774, ZNF775, ZNF776, ZNF782, ZNF783, ZNF789, ZNF79, ZNF799, ZNF814, ZNF846, ZNF862, ZNF91, ZNF92, ZNFX1, ZNHIT1, ZNHIT3, ZNRF2, ZRANB3, ZSCAN21,
ZSCAN25, ZSCAN31, ZSWIM8, ZYX
